microRNA set: Pcmt1
Species: Mus musculus
Database: miEAA, NPInter mature

microRNAs (9):
mmu-miR-182-5p, mmu-miR-96-5p, mmu-miR-362-3p, mmu-miR-743a-3p, mmu-miR-743b-3p, mmu-miR-6240, mmu-miR-19b-3p, mmu-miR-19a-3p, mmu-miR-330-3p
